Organism: Homo sapiens
Source: Enrichr library Orphanet Augmented 2021
Set type: genes associated with a disease
Resource: http://www.orphadata.org/

Genes (101):
A1BG ABCC6 ACSM2A ACSM2B ADH4 AGXT AKR1D1 ALDH8A1 AMD1P4 ANKS4B APOF AQP9 ARG1 ARHGAP15 ASGR2 C4BPB C5AR2 CA5A CCDC198 CCDC38 CCL16 CD84 CFLAR CFP CLEC1B
CLEC4M CNR2 CPN2 CYP17A1 CYP1A2 CYP3A43 CYP4A11 CYP4F3 CYP8B1 DOCK8-AS1 FCAR FFAR2 G6PC1 HAMP HNRNPA1P54 HP HRG HSD17B13 IDO2 IGSF6 IL12RB1 IL27 ITIH1 ITIH4 IYD
KCNMB1 KIR3DX1 KLRD1 KMO KNG1 LAT2 LILRA2 LILRA5 LIPC LRG1 LRRC25 LST1 MEFV MOGAT3 MS4A7 N4BP2L1 NIBAN3 NR1I3 NUGGC ORM1 ORM2 PARP15 PLG PLIN5 PPIAL4G
RDH16 RILPL2 SCIMP SERPINA10 SIGLEC11 SLC10A1 SLC11A1 SLC13A5 SLC22A9 SLC25A45 SLC26A8 SLC27A5 SLC36A2 SLC51A SNX29P2 SULT2A1 TAT TNFRSF9 TNFSF14 TRIM73 UGT1A1 UPB1 VNN3P WHAMMP3 YWHAQP5
ZC3H12D

Set: Beta-ureidopropionase deficiency ORPHA:65287
